Organism: Mus musculus
Source: miEAA, miRWalk GO mature

microRNAs (9):
mmu-miR-122-5p mmu-miR-124-3p mmu-miR-15a-5p mmu-miR-17-5p mmu-miR-19b-3p mmu-miR-30e-5p mmu-miR-340-5p mmu-miR-34b-5p mmu-miR-362-5p

microRNA set: GO0071333 cellular response to glucose stimulus
